# Mesenchymal progenitor cell, Gingiva, Teratoma

Organism: Mus musculus
Source: CellMarker 2.0
Tissue: Gingiva
Condition: Teratoma

Marker genes (2):
- Eng (endoglin): reported as CD105; experiment (PMID 32427330)
- Thy1 (thymus cell antigen 1, theta): reported as CD90; experiment (PMID 32427330)

Cell Ontology: CL:0000134
Papers: ZKSCAN3 counteracts cellular senescence by stabilizing heterochromatin. Nucleic acids research 2020 (PMID 32427330)
